microRNA set: GO0006730 one carbon metabolic process
Species: Homo sapiens
Database: miEAA, miRWalk GO mature

microRNAs (42):
- hsa-miR-16-5p
- hsa-miR-124-3p
- hsa-miR-326
- hsa-miR-192-5p
- hsa-miR-26b-5p
- hsa-miR-222-3p
- hsa-miR-215-5p
- hsa-let-7a-5p
- hsa-miR-155-5p
- hsa-miR-374b-5p
- hsa-miR-1229-3p
- hsa-miR-1-3p
- hsa-miR-19b-3p
- hsa-miR-421
- hsa-miR-142-3p
- hsa-miR-132-3p
- hsa-miR-149-5p
- hsa-miR-103a-3p
- hsa-miR-615-3p
- hsa-miR-940
- hsa-miR-324-3p
- hsa-miR-30d-5p
- hsa-miR-9-5p
- hsa-miR-375-3p
- hsa-miR-106b-5p
- hsa-miR-125a-5p
- hsa-miR-26a-5p
- hsa-miR-193b-3p
- hsa-miR-185-5p
- hsa-miR-92a-3p
- hsa-miR-18a-5p
- hsa-miR-196b-5p
- hsa-miR-423-3p
- hsa-let-7b-5p
- hsa-let-7e-5p
- hsa-miR-29c-3p
- hsa-miR-186-5p
- hsa-miR-335-5p
- hsa-miR-98-5p
- hsa-miR-30a-5p
- hsa-miR-99b-3p
- hsa-miR-30e-5p
